Organism: Caenorhabditis elegans
Source: WormEnrichr library Coexpression Predicted GO Biological Process 2018
Set type: genes predicted for the term from their co-expression with genes already linked to it

Genes (165):
frm-3, snf-3, apm-1, F40F9.10, cal-5, exc-7, unc-96, flp-21, tsp-15, faah-1, nlg-1, rpl-11.2, Y67D8C.9, tnt-4, gar-3, ins-1, ccch-1, rpl-23A.1, mef-2, tax-6, ric-3, deb-1, vha-14, flp-8, vha-10,
F21D12.3, kin-2, F11E6.8, vha-20, let-756, eat-16, soc-2, kin-1, dhcr-7, gar-2, Y42A5A.1, mec-2, fos-1, twk-18, egl-8, rab-3, mup-2, mab-31, his-71, svh-5, vha-5, nac-3, iff-2, nhx-5, unc-9,
ceh-18, F43B10.1, slc-25A10, pat-12, gpa-17, eff-1, rei-2, ZC190.4, ist-1, vha-2, sox-3, ptr-23, rgs-1, unc-36, mans-2, cdk-14, tag-343, fkh-9, pdfr-1, pat-2, kin-20, dpy-31, kgb-1, tnt-3, dbl-1,
unc-15, swt-5, crtc-1, nhr-31, kin-29, pkc-1, asd-2, dhhc-2, efn-2, unc-83, sem-4, egl-44, unc-41, tbc-16, vha-17, dsh-1, tni-4, tag-180, unc-17, ipp-5, dat-1, mvk-1, tni-1, hlh-11, acy-1,
egl-9, hif-1, unc-49, unc-82, unc-103, tnc-2, gldi-7, unc-43, nhr-3, aat-5, F35H10.10, scpl-1, saeg-1, aex-6, sad-1, pkc-2, ras-1, unc-47, lin-1, svh-2, ccb-1, set-30, feh-1, klu-1, mca-2,
sup-18, rfip-1, avr-14, clip-1, nkb-3, egl-15, mec-5, ptb-1, egl-19, ace-3, lev-1, flp-18, sng-1, snt-1, uig-1, dlk-1, ckk-1, lgc-55, flp-16, rcan-1, tpa-1, klf-3, unc-13, apl-1, cmd-1,
aex-3, kin-36, jph-1, dyc-1, vab-9, snt-4, acy-3, atgp-1, twk-13, glc-4, sol-1, snf-11, hlh-30, cdd-1, twk-8

Gene list: regulation of anatomical structure morphogenesis (GO:0022603)
